NK T cell activation
Mus musculus, Gene Ontology annotations

The change in morphology and behavior of a mature or immature natural killer T cell resulting from exposure to a mitogen, cytokine, chemokine, cellular ligand, or an antigen for which it is specific.

Identifier: GO:0051132
Synonyms: natural killer T cell activation; natural T cell activation; NK T lymphocyte activation; NK T-cell activation; NK T-lymphocyte activation; NKT cell activation
Parent terms: is a alpha-beta T cell activation
Child terms with annotated genes: NK T cell proliferation (3)
Aspect: biological process
Evidence codes: IBA biological aspect of ancestor; IEA electronic annotation; IMP mutant phenotype; ISO sequence orthology

Genes annotated directly (7):
- Abcc1 (ATP-binding cassette, sub-family C member 1): acts upstream of or within, IMP PMID:30323255
- Bag6 (BCL2-associated athanogene 6): acts upstream of or within, ISO | involved in, IEA; ISO
- Cd44 (CD44 antigen): involved in, ISO
- Clec4f (C-type lectin domain family 4, member f): acts upstream of or within, IMP (occurs in liver) PMID:23762286
- Lck (lck proto-oncogene, Src family tyrosine kinase): involved in, IEA; ISO
- Lgals3 (lectin, galactose binding, soluble 3): acts upstream of or within, ISO
- Tlr4 (toll-like receptor 4): acts upstream of or within, ISO

Genes annotated directly: involved in, IBA (6):
- Clec2g (C-type lectin domain family 2, member g)
- Clec2i (C-type lectin domain family 2, member i)
- Clec2f (C-type lectin domain family 2, member f)
- Clec2h (C-type lectin domain family 2, member h)
- Clec2d (C-type lectin domain family 2, member d)
- Clec2e (C-type lectin domain family 2, member e)

Further genes annotated to more specific terms (3):
- Myc (Myc proto-oncogene, bHLH transcription factor)
- Il15 (interleukin 15)
- Elf4 (E74 like ETS transcription factor 4)
